GO term: THPH synthase activity
Species: Dictyostelium discoideum
Database: Gene Ontology annotations
Description: Catalysis of the reaction: 3 H+ + hexanoyl-CoA + 3 malonyl-CoA = 2,4,6-trihydroxyphenylhexan-1-one + 3 CO2 + 4 CoA.
Identifier: GO:0106265
Parent terms: is a transferase activity
Aspect: molecular function
Evidence codes: EXP inferred from experiment; IEA electronic annotation

Genes annotated directly (1):
- stlB (beta-ketoacyl synthase family protein): enables, EXP PMID:16906151; IEA
